Organism: Homo sapiens
Source: Human Phenotype Ontology gene annotations

Genes with this phenotype in their diseases (15):
- ALDH18A1 (aldehyde dehydrogenase 18 family member A1): hereditary spastic paraplegia 9A (OMIM:601162)
- ALS2 (alsin Rho guanine nucleotide exchange factor ALS2): amyotrophic lateral sclerosis type 2, juvenile (OMIM:205100); juvenile primary lateral sclerosis (OMIM:606353); Juvenile primary lateral sclerosis (ORPHA:247604, very frequent)
- CHCHD10 (coiled-coil-helix-coiled-coil-helix domain containing 10): Frontotemporal dementia with motor neuron disease (ORPHA:275872, very frequent)
- ERLIN2 (ER lipid raft associated 2): Juvenile primary lateral sclerosis (ORPHA:247604, very frequent)
- FUS (FUS DNA/RNA binding protein): Frontotemporal dementia with motor neuron disease (ORPHA:275872, very frequent)
- GBE1 (1,4-alpha-glucan branching enzyme 1): adult polyglucosan body disease (OMIM:263570)
- MATR3 (matrin 3): amyotrophic lateral sclerosis type 21 (OMIM:606070)
- PNPLA6 (patatin like domain 6, lysophospholipase): Boucher-Neuhauser syndrome (OMIM:215470, occasional)
- SPG7 (SPG7 matrix AAA peptidase subunit, paraplegin): Primary lateral sclerosis (ORPHA:35689, very frequent)
- SQSTM1 (sequestosome 1): Frontotemporal dementia with motor neuron disease (ORPHA:275872, very frequent)
- TARDBP (TAR DNA binding protein): Frontotemporal dementia with motor neuron disease (ORPHA:275872, very frequent)
- TBK1 (TANK binding kinase 1): Frontotemporal dementia with motor neuron disease (ORPHA:275872, very frequent)
- TREM2 (triggering receptor expressed on myeloid cells 2): polycystic lipomembranous osteodysplasia with sclerosing leukoencephalopathy 1 (OMIM:221770)
- TYROBP (transmembrane immune signaling adaptor TYROBP): polycystic lipomembranous osteodysplasia with sclerosing leukoencephalopathy 1 (OMIM:221770)
- VCP (valosin containing protein): Frontotemporal dementia with motor neuron disease (ORPHA:275872, very frequent)

Phenotype: Abnormal upper motor neuron morphology
Any structural anomaly that affects the upper motor neuron.
Identifier: HP:0002127
Synonyms: Abnormal shape of upper motor neuron
Parent terms: is a Abnormal motor neuron morphology
